Organism: Homo sapiens
Source: Probes & Drugs

Targets (6):
- AURKA (aurora kinase A): biochemical pActivity 6.12
- CCNA1 (cyclin A1): biochemical pActivity 5.25
- CCNA2 (cyclin A2): biochemical pActivity 5.25
- CDK2 (cyclin dependent kinase 2): biochemical pActivity 5.25
- PLK1 (polo like kinase 1): biochemical pActivity 5.52
- TTK (TTK protein kinase): biochemical pActivity 7.44

Compound: PD081349
